Organism: Gallus gallus
Source: Gene Ontology annotations
Aspect: biological process
Evidence codes: IEA electronic annotation

Genes annotated directly (1):
- CH25H (cholesterol 25-hydroxylase): involved in, IEA

GO term: negative regulation of fusion of virus membrane with host plasma membrane
Any process that stops, prevents or reduces the frequency, rate or extent of fusion of virus membrane with host plasma membrane.
Identifier: GO:1903914
Synonyms: down regulation of fusion of virus membrane with host plasma membrane; down regulation of viral envelope fusion with host cell membrane; down regulation of viral envelope fusion with host membrane; down regulation of viral envelope fusion with host plasma membrane; down regulation of viral penetration via membrane fusion; down-regulation of fusion of virus membrane with host plasma membrane
Parent terms: is a negative regulation of viral process; is a negative regulation of cellular component organization; is a regulation of fusion of virus membrane with host plasma membrane
Regulates: negatively regulates fusion of virus membrane with host plasma membrane; negatively regulates symbiont entry into host cell
